Disease: Hyperparathyroidism 4
Species: Rattus norvegicus
Database: Rat Genome Database disease ontology annotations
Identifier: DOID:9003143
Synonyms: HRPT4
Parent terms: is a Familial Isolated Hyperparathyroidism
Evidence codes: ISO sequence orthology

Genes annotated directly (1):
- Gcm2 (glial cells missing transcription factor 2): ISO from OMIM; ISO from ClinVar PMID:15728199
